Infertility, Male (part 3 of 3)
Homo sapiens, Harmonizome dataset CTD Gene-Disease Associations

Link: http://ctdbase.org/detail.go?type=disease&acc=MESH:D007248
Set type: disease
Association: gene-disease associations by manual literature curation
Measurement: association by literature curation

Genes, continued:
TTPAL, FAM110C, GTPBP1, COX11, MBTPS1, RPL34, VEZF1, SUZ12, CPNE3, RENBP, CFL2, CDC37L1, S1PR5, TRMT6, STK25, ATG3, SUGT1, PTX3, BBOX1, RGCC, SLC6A13, SLC11A1, ADCY7, SLC13A2, FBXO30,
ATP5IF1, ABHD2, MMUT, NNMT, ERCC6L, STX3, BGLAP, KLF15, LTBP1, IQGAP2, GBP1, SLC27A2, MIR135B, ZNHIT1, H2AC15, MIR144, CTSW, USP19, AZIN2, FAM181B, CNFN, NPRL2, NELFCD, NTPCR, ATP6V1G2,
MIR23B, PLEKHA3, ZC3HC1, IFT38, CENATAC, MIF4GD, ALOX12P2, GNG13, TRIM41, DDX41, ANKRD24, TUBGCP2, NRF1, RBL2, ITGA7, CAMKK2, PLA2G6, FANCG, LRP8, CBX5, PAPPA, CBLB, TCF7L2, CLDN2, PRKCH,
CCS, HSDL2, RPS7, EMX2, PSMD5, HLA-G, INSL6, NOTCH4, MARK1, NFYC, CDH23, LIAS, ATP10D, CTSA, MTPN, DNPEP, MAGOH, CREB3L2, VARS2, RAP1B, MORC3, PITPNB, TSPAN18, ASH1L, AMFR,
PPCS, PSPC1, EXOSC9, SEMA7A, MGAT5, ATP6V0D1, AKAP8L, CLN3, NRG4, SSPN, MYRIP, RBP2, SMURF1, IGHM, NT5C2, CORO1B, CCT4, RNPS1, MIR146A, CD1D, DOP1B, RBM17, IL4I1, CLNS1A, LORICRIN,
VPS45, ATP2B3, PRG4, DUSP13B, PAN2, FKBP8, TYMP, PSMB6, SERPINB9, SDS, CXCR1, GYS2, RPL10, IL16, BMP1, GNMT, SLC38A2, GATM, ZCCHC24, CHRNA6, DDX24, LIN7B, WDR3, SPATS2L, TAF7,
RAB8A, LACTB, PTBP2, ANGPTL3, SLC25A29, CENPL, NDUFB4, MLF1, CDK12, URB2, NDUFA6, RBM4, SNAP23, AKT1S1, AKAP5, CENPS, IL27RA, RNMT, SH3BP2, TMEM47, NUTF2, BCAM, GBP3, SIPA1L1, NANS,
HIP1, ITPA, SUMF1, ARHGEF12, LRPPRC, DUSP11, AKAP8, MRPL4, ASH2L, ITGA3, PLD2, RPA2, NLRP3, DHRS2, CBL, ADH5, EPS8, PTPRK, PRKCG, PTH1R, STAT4, PRKDC, CYP2A6, MIR497, CARD8,
SLC4A1AP, NOP2, MAU2, MIR19A, TLR8, CLDN18, ELP3, PYGO2, EIF1B, CHMP1A, SFSWAP, POLDIP3, UBTD1, PADI1, IFT52, PTCD3, OSBPL9, SNRPC, LRP1B, MOB3A, NR0B2, MON1B, CWF19L1, SYNGAP1, RIPK1,
KRT14, DLG1, RBBP6, CASP10, ATP2B4, POU2F1, HOXA2, OBSL1, CR1L, IRAG2, FNDC5, TAF1, GDPD1, MT1M, TRIM14, SLC16A12, FCGR1A, HTT, CTBS, GAPDHS, LECT2, KRT80, GHITM, PGLS, MPHOSPH6,
MCCC1, CKMT2, NDE1, DCPS, FGFR1OP2, PDAP1, XK, CTTNBP2NL, DVL3, NODAL, PREPL, GNG5, HSF2, ZKSCAN1, PUS3, RBM8A, DGKG, GRPEL2, AGFG1, NMNAT2, MTHFS, RTN4IP1, TLK2, LYNX1, VAMP5,
ORAI1, EIF5B, KMT2E, NOXO1, PLIN5, SELENOS, UGT2B28, RGS20, GINS3, SRP9, PTS, PES1, NUP37, TNNC2, TGIF2, GBP4, PDX1, MT1H, SLC5A3, CLCN3, IRAK2, ACSL6, TNFRSF10B, PPARD, MAP2,
BEX1, MPC2, ERG, P2RX5, PCBP4, UBE2G1, TRIM54, NUS1, FASTK, SERINC3, SCX, OTUD7B, TTLL12, APPL2, CLK3, CSAD, IPO7, MMP8, IRF2BP2, SHMT2, LAT2, FLCN, CSTF2, PLAAT4, HNRNPH3,
SURF1, SLC39A10, ATF1, BIRC6, EIF6, RAP2A, DAPP1, TMEM100, UNC13B, TTC39A, DIXDC1, RCL1, BABAM2, BCAR3, COL4A2, TANC1, RPS18, RAB15, LYSMD2, ZMPSTE24, SDCBP2, MOSPD1, STMN2, PHF14, MCFD2,
RAG1, APC, ARC, NTF3, GRB14, IL1RAP, NME5, LSP1, PSMG3, ALDH3B2, CPO, SUMF2, SNF8, ZDHHC4, H2AC14, PLEKHG6, TAF1C, LHX4, HNRNPL, LRRC42, PAOX, SGSH, LOXL3, SNX12, ZFC3H1,
GORASP1, STK36, ARHGAP30, SOX12, BTRC, LSM12, DYNLRB2, ABCB9, LARGE1, MINPP1, TOR1A, WASF2, TBCE, YPEL2, PTPN14, WNT10A, UBA2, RPL7A, MXRA8, FBXL20, TCEAL9, AP2B1, BUB3, SKI, CPA2,
GPR19, RSL1D1, NMT1, SLC13A5, CUX2, ME2, DDX39B, GNB5, PRPF19, VEGFC, KISS1R, DTNB, MTAP, GYPA, SLC30A5, KTN1, RALGAPA1, PEX13, NUP54, PARP9, ACOT9, DEPDC1, CCR9, POLD3, ST3GAL2,
LAP3, PHTF2, PILRA, UXS1, ALK, KCNN2, ESD, H2AC6, TP73, RYR1, CHORDC1, GDA, MTSS1, ADRA2A, CBS, CD40, DCXR, HMBS, LRP2, PYGM, PXN, VKORC1, ADH7, KMT2A, SLCO1B3,
PTN, ATP7B, SLN, PPA2, IGSF6, GABRP, SNN, CDH8, TMEM45B, CTDSPL, NRXN3, TOR1B, ACIN1, ANXA11, CYB561, SAA4, HNF1B, GPHN, JADE1, SULT1D1P, KCNA1, WDR12, GDPD5, CLSPN, AMOTL2,
RUFY3, CDC42SE1, AGPAT4, GSTO2, PADI4, ANXA8, APLP1, MSRB1, SLC39A11, SNX5, RAP2B, ERMP1, TNK2, DYRK1A, MYO7A, SRSF6, ATP9A, RALGPS2, PDE9A, RNF103, BCL2A1, HAVCR1, AKR1A1, PCSK5, VHL,
LOXL2, PVALB, CRYZ, MIR182, HVCN1, UBE4A, YJU2B, ZNF467, MIR141, THUMPD3, VSX2, POLR2K, AMY2A, COG4, MIR23A, HNRNPDL, CIP2A, SAMD5, CCDC106, TTC19, KRTCAP3, SPATA2, MRPS24, DOHH, PISD,
LPAR2, IGF2BP1, CBY1, FOXI1, NVL, PYCR2, CCDC14, UBXN6, RING1, INTS6L, NOMO1, NAXE, TLE5, TNKS2, PLPBP, PKD1, USPL1, ZFR, TRPV1, SLC30A2, MBNL3, CNP, CPEB3, C8A, MAP6,
PLLP, ATOSA, CMTM6, SMYD3, HSPB3, EIF4E2, RPRM, FZD8, SP100, REEP3, ATP6V1C1, MUM1, MYL6, HIPK3, UBA7, PEX19, FASTKD4, AFAP1, PHB2, SEC23A, SUV39H1, YES1, HEBP1, SPA17, SIVA1,
ABR, SLC48A1, TMEM43, GTF2B, SEMA4A, RAD17, APH1B, SLC4A4, EDN3, MYLIP, ANXA6, RRM2B, ZFP36L2, GABBR2, INHBE, ITGB6, KIF20B, SORT1, ANGPT2, NSDHL, SLC1A6, HLA-DQB1, IFT88, ABI1, ADCY2,
CITED4, MMAB, KCTD15, SLC25A36, SLC38A3, DAAM1, HLA-DQA1, PTGES2, AUTS2, MANEA, HTR2C, KRT16, NDC1, IPO4, MLC1, DIDO1, ATOX1, SDC3, PEG3, GALR2, NAA15, CHTF18, SGPP1, COBL, MPRIP,
RPS17, IRF5, TBL1X, PTP4A3, KCND3, HR, GTF2IRD1, GLO1, TMEM69, CCL22, MIR134, GAD2, FCSK, DZIP1, FOXN1, SPRYD4, CAPSL, SMU1, DHX40, CASTOR1, TRAPPC3, HSPBP1, CPVL, PAMR1, SMNDC1,
PARN, IFT54, GALC, TRAF7, SETD2, EMC8, MRPL22, UBE2O, PFDN1, WDR54, HAUS1, CYB561D2, BUD23, RASL10A, RAP1GDS1, TMEM141, CISD2, PIGH, IMMP1L, ZDHHC16, VIT, TAB1, TMCO6, NHLRC3, SF3A3,
SH2B2, CASKIN1, CYTH2, MRPS18C, PSENEN, ARID3B, DGUOK, CNIH2, CRHR1, TRIM59, HNRNPF, ACKR3, NBR1, IL32, TRAF2, ADK, DEDD, IDH3A, SYVN1, DLST, KDM1A, SNRPD1, PBLD, PSMD14, PPAN,
CTRB1, KLC1, WDR4, ERCC3, QDPR, MEN1, AQP5, PSMD7, SLC14A2, TCEA3, TOB2, SAMHD1, CLK4, RHBDF2, PURA, PIK3R2, CD302, GPRC5B, ST8SIA2, ATP2A3, CTPS2, GNAZ, BMAL2, EIF4G3, SUV39H2,
CYB5R1, ICA1, ARID2, SMARCA5, MORF4L2, FH, RPL24, SATB2, CCKBR, FOXP1, MT1G, ARRB2, NPR3, SNAP25, SLC16A6, GJC1, DNPH1, ATP6V0C, RASGRF1, SIX1, MLLT3, EOMES, CNBP, SEL1L, CBX4,
POLE3, RGS17, PIP4K2A, ABHD1, DDX1, REV1, DNAJB2, UQCRH, MMP15, ICAM2, CDK16, RUVBL1, RAB23, FLI1, ATG12, WNT3A, EHD3, CD200, RBPJ, SEMA6A, PEMT, STK17A, STAU2, CSDE1, CDK9,
SSBP1, TSEN2, ABCB11, SCGB1D2, TNFAIP6, MIR638, PCSK9, DEPP1, PDZK1, CLDN3, SNW1, CAMTA2, TARS2, ACKR1, ANKRD2, SLC7A6OS, BMERB1, DHRS1, PMCH, MSI1, IRAK4, CDK5RAP1, ERI1, CLIP2, SETDB2,
CCDC120, CTNNBL1, SLC35A2, YIPF4, LHX9, PHF23, CHST12, PTPN23, ALKBH3, TEKT1, CD248, HOXD9, ADAMDEC1, FAM50A, KCNK6, MRPL39, FBXO33, KARS1, TBCB, CEP78, GRSF1, BOLA1, ZC3H15, PARD6A, ROGDI,
CPSF3, GIMAP5, IMP4, PJA1, USP21, POLR2B, COL23A1, TRMT5, PRR3, RANGRF, PIP5K1C, AHCYL2, NRN1L, MYBPHL, BTBD6, TMEM181, STOML3, METTL17, WDR83OS, TMEM126B, CLIC4, COL5A2, AKAP9, ABCE1, JARID2,
CHRNA1, UBTF, DAB1, OSM, NUP210, SRRM2, DDX39A, ETF1, GRM2, SRPRB, PLXNB2, SCG2, MICAL2, MBD2, SLC12A6, SEPTIN11, SCAMP1, SEC63, NEK4, CELSR2, INPP5A, CCDC80, CRIM1, PGAP2, CELF1,
UGT2B7, CSK, OPRK1, CYP11B2, PPID, FGR, ABCB6, SPRED2, NIPBL, TMED5, REV3L, KPNA3, PPFIBP1, KHK, FLT4, EVL, PDE3A, ESPN, NDST1, UQCRFS1, DNM2, BCKDHB, PAPOLA, GTF2I, CHCHD10,
TBK1, SAFB, AARD, RAB7A, ENTREP3, CMSS1, RNF5, ALYREF, MTTP, HAPLN3, MIR375, COXFA4L3, BCL2L15, PLAC9, KLHDC8A, RFNG, SLC4A8, TCTA, SLC45A4, FOXRED1, ABTB1, PCP2, RABGGTA, CSNK1G2, ENDOU,
TM9SF1, B4GALT7, PAQR3, ZBED3, SLC35E1, CNOT9, MSL1, MED4, DHX35, DCHS1, RTN4R, NOC4L, SLC25A42, ELMO3, TNNI1, SEPTIN3, COX4I2, SZRD1, MTMR2, RER1, DTX1, MIR203A, SF3A1, C1QL3, RPL7L1,
SMTNL2, VDAC3, RGMA, STMN4, PTPDC1, FKRP, GSTA5, BACE1, CD80, VIPR1, CLEC2D, GCGR, INPP1, P2RX2, CBX7, RGS19, CYP2R1, CPM, FARSB, LGR5, CSNK1E, IFI44L, COX8BP, SCG5, RBM14,
E2F5, ABHD14B, SEC62, ADORA2A, IL33, IL7R, DYNC1LI1, SYCP1, CNR1, ALG3, IRGM, DGKE, GOPC, ULBP2, PROZ, TRAPPC6B, NKAIN1, ADCY4, DDI2, HLA-F, ALG8, PLA2G12B, KLHDC10, POU1F1, CUEDC1,
ARHGAP21, TBC1D23, LRRFIP2, JPH2, NUP88, MLKL, VPS37A, DTNBP1, UGGT1, PALS1, CLEC16A, CHD3, DDX23, HYDIN, SHE, NDUFA8, MSC, CFAP20, ADCK5, CEP63, FGD5, ATP6V0E1, THUMPD1, UROC1, TMEM11,
CASKIN2, GDF1, MRPS30, WDSUB1, TECR, ITGA2, LNPEP, PIMREG, RBM25, STIM2, NFATC4, RAB22A, SALL2, GLRX5, MAN1A2, RND1, DRC3, EBF1, TMEM108, GLYCAM1, MRPL40, ESAM, DDX6, TRPM4, PTPN2,
STAG2, SSH2, SLC22A4, GTPBP6, GOSR2, MLEC, NOL7, CDC45, APOA2, PDLIM5, DCBLD2, CHRNE, GGNBP2, PLEKHG2, NDUFS4, PTPRN, VIP, DIS3L2, CD47, PLEKHA4, MAK16, COG8, PPOX, POP1, FASTKD5,
WDR62, APOBEC3B, SF3B1, MYO5B, MXD1, OBP2B, KLHL36, KLHL10, CER1, DUSP28, ABHD18, ADO, CES1, ZSWIM8, UGT2A1, INKA1, TAP2, PITPNC1, DYNLT5, NFYA, DLX5, GDPD3, PREP, PIH1D2, HS3ST1,
OMD, KIF4A, ARHGEF2, SLIT3, AMD1, H2BC5, WNK1, PRKAB2, CNTNAP2, PITPNM2, GAS2, LAMA4, CTSE, ATAT1, LYZL1, PRPS1, NEU1, AMBN, PRG3, MRPS35, PPP1R12A, SLC10A1, EPB41L5, MYO19, RILPL1,
SCUBE2, TUG1, PRM1, NUP160, BANK1, MIR93, TBCK, USP39, DEF8, ZFAND3, COQ6, FBXW5, IPCEF1, AKR1C4, NDUFS6, SLFN12, SLC9A8, CSTF2T, TBC1D7, GATA5, ART5, ERGIC1, TMEM164, WDR11, DCTN6,
EXT2, CALR3, BMS1, COQ4, CCDC25, CPA5, PDXDC1, EVA1B, SYN3, CHMP2A, UNC93B1, TTYH2, LYSMD3, DMTN, FAM53B, DAZAP1, ZC3H3, NDFIP1, VPS35, RIOK1, LYPD6, PRG2, PITX3, CYBRD1, MPP2,
GORASP2, UBE2Q1, MDH1B, GTPBP3, GLRA3, NCKAP1L, AVEN, SBNO2, ECEL1, MED28, PMPCA, VPS4A, ZRANB3, SPSB3, ATP13A1, TENT4A, PPP2R5B, UBAP2, ATAD2B, ZBTB22, ANAPC11, DOK5, CEP85, SF3B5, IK,
OTUD5, CTDSPL2, ACOT2, RNASE4, PRKAR2A, NMT2, ACVR2B, RCN1, DHRS9, DPYD, KLF12, PLA2G5, CENPI, STEAP1, PMVK, SARS1, FETUB, TNNI2, MLLT11, FRMD4A, GRIN2A, SC5D, PHLDA3, HMGA1, ATP5MC3,
INA, RAB27B, ITGB8, MKNK1, MYCBP2, CSTA, CPD, GABRD, ABHD5, KIF18A, RALA, TRAF5, LYPLA1, ANKRD10, SIRT2, DDR2, ATXN1, KRT23, PASK, GJA4, SMOC2, BBX, TNIK, DAP3, ATG7,
SLCO2B1, TRIB1, ARTN, PHOX2A, RAD9A, EPB41L1, BCL9, DIS3, AFAP1L2, LEPROT, PGS1, GRTP1, MOGS, CTNS, TESK1, CD8B, HELZ2, ASMTL, MAN1B1, MUC5B, LMO3, PPFIA1, MRPL41, SLC26A5, NETO1,
CD6, CDK5RAP3, VPS4B, CLEC3B, CREB3L4, DMKN, ESRP2, RCC1L, CWC27, PHF10, FKBPL, PACRG, RNGTT, WWC2, DCAF5, SPOP, UBL7, DKK4, ABHD17A, PICK1, SLF1, OSTF1, EIF3M, DNAH8, CTDSP1,
SETD7, ACY3, CHD6, PPP1R7, NUDT16L1, RPL38, NAA10, UBE2Z, MTERF3, OSBPL5, LUC7L2, ACVR1B, ZDHHC7, TIMM22, DPF1, APC2, FGFRL1, BBS7, POLR2L, FAP, COG6, OVOL1, CMAS, TRIP11, TMPRSS6,
NDUFB11, GPX5, TDG, RPS20, SLC47A1, COCH, TRPM7, ANGPTL2, ATP1A3, XAF1, MYO6, PSME4, SRPX, CYP39A1, GPC3, PSMA7, TMEM158, PFN1, TIPIN, ITGAV, SPRR2E, LMAN1L, APOC2, ITSN1, SYN2,
PPP1R3B, PSEN2, MFAP1, CABLES1, SLC26A4, ZNF597, LAMA2, PROX1, DPP7, PPRC1, CRYGB, ZSCAN22, SPIDR, RAMAC, TPRG1L, TRMT112, ACRV1, FOSB, MAFB, DPCD, RPP14, FSCN3, UPK3B, PRM3, KLRG1,
SKIC2, RSPH9, ACOD1, MIR214, NMRAL1, ANKRD13C, ZC2HC1A, EMC9, CDK10, ATP13A2, GSC, SLC25A39, GPC2, ANAPC4, CYTH3, GTF2H3, PWP2, RMDN2, IMMP2L, CNTLN, SRP54, SRRM1, LRRC47, APPL1, GNG3,
TMEM150A, TAF5, VAPA, AGRP, PPDPF, TULP4, USP33, KCNJ10, CDC42SE2, PRXL2A, COPB1, XPO5, POLR1A, RPP25, DERL3, GMPR2, GPAA1, A1BG, SDF4, HAUS7, MYCT1, SIRT7, KDM6B, IMP3, MED16,
NOL6, RAB18, STING1, RNH1, ATP6V1F, ADCYAP1R1, CCDC117, EIF2B2, RTKN2, SRSF4, CLTA, RBM34, PEX7, RNASEH1, SNX25, PPP4C, HMCN1, POLR2E, NDUFC1, RANBP9, LZTS1, XRN2, PPM1J, WBP1L, PYROXD2,
RPGRIP1, ARL2, TMEM204, TBPL1, DTWD1, ZMYND11, PPP4R1, AFMID, DAB2IP, SLC16A8, ARHGAP1, ARMC10, CYP4B1, SLC9A1, AEN, TYRP1, KCNA5, UBA52, GNA12, CMPK2, TIMM10B, SPTLC2, SGK2, GALE, FTCD,
CRY1, OAF, SFTPA1, NAT2, SERPINI1, RPL5, KRT15, MAPK12, KCNJ11, PFKFB1, PFKFB4, CDK5R1, TNFSF4, GRPR, NPPC, CD274, CLIP1, OBP2A, PPP2R2A, RPS8, MIR34C, CCL27, MAPK15, GALNT18, AKAP7,
CHRD, UBE2E1, LPCAT2, PDSS2, FBXO11, WNT3, RAB6B, GPC6, FXR2, HERC1, IL3RA, PCDH19, ATAD1, VNN3P, MAP3K11, AP2A2, AKIRIN2, ARHGAP20, RUFY2, FUT7, CYP20A1, BCAS1, SYTL5, SCTR, TRMT10A,
FILIP1, BSDC1, TMC4, CLCN4, GNPNAT1, ERC1, COPG2, DLX4, CPB1, RPL35, ALDH16A1, SSTR5, BCL7C, BCL7A, LUC7L3, MICALL2, CILP, FMNL2, PEX1, PANX2, GKAP1, SIN3B, SMCHD1, PPM1E, TAF12,
RASD2, GGTA1P, AHNAK2, PDS5B, TPRA1, SLC36A1, ADPGK, JPT2, CTSF, CERS6, CNPY2, MRPS26, TMEM53, MARVELD1, LIMD2, YIF1A, HYCC1, IRAG1, CLDN14, DMD, CGB3, AOX1, ACOT1, ADARB1, SYN1,
VAV3, CXCR3, CST6, KCNK1, GULP1, MSLN, TJP2, BAAT, GFRA2, GLS2, NKX3-1, PIK3CG, CD48, PNPLA3, MIR760, FOXF2, GTF2A2, SEC24C, COPA, RASA2, MT-ND2, TUBA1C, ATP10A, B4GALNT1, RAB5C,
CYSLTR2, HSPA14, DYNC2LI1, KIF21B, TCEA1, SH3BGR, CCDC50, COL22A1, EGLN2, JAM3, VIPR2, MAP4K5, PRPF18, RBFOX2, EXOC2, RAD52, RRP12, ENSA, HAUS4, TUBB1, USF1, BLZF1, MZT1, GRHL3, ELF4,
PLEKHG3, EIF2B1, RAB43, CAPN10, IL15RA, MRPL1, CIAPIN1, UBXN1, DESI2, PRR15, TCF25, ORC6, MRPL30, CDC42BPB, HSPA12A, KAT6A, PHF19, HPS1, MYO5C, LAPTM4B, SIT1, YTHDF2, TRPV6, SUSD2, FAM184B,
RCHY1, SLC5A6, PPP2R2B, KCNQ2, MIR378A, UBE4B, PLOD3, ATP5PD, DNAJB8, NIPA2, RANBP3, SPARCL1, OPN4, PIANP, REM1, KIAA0930, PAX9, CRACR2B, ZBTB7C, ADAM18, SPATA3, CERCAM, IPPK, KATNAL2, HFE,
HNRNPA1, PNOC, RPL27A, DLC1, LIN7A, RARRES1, NDUFV2, ABCC9, RAD23A, ELK1, HOXA11, MICA, CITED1, TP53BP2, CARD6, RASEF, ITGB1BP1, DNASE2, FCGBP, HOMER3, GIP, PTOV1, RAB11FIP1, FCER2, METTL3,
ASB2, FKBP2, ILF2, GTF2H2, ANO10, DOCK7, RASL11A, MIR155, WBP1, NEDD1, RPS25, CBX2, ATAD5, POLR3B, TBC1D15, STON2, VAPB, GNPTAB, GALNT11, REEP1, LETM1, SLC49A4, EYA3, G6PC3, HOXB9,
MS4A6A, NKD2, ANKRD46, MRPL20, ARHGEF17, APEX2, HECTD1, PEX16, AP1M1, GLYAT, ELMO2, TRIM36, NEK1, TERF2IP, MALL, ELF5, E2F6, PTP4A2, DMXL2, DNMBP, PNPLA7, DOK2, PPP2R2C, BCAN, ARID1B,
BTBD2, CLP1, JPH3, SUSD3, GABARAPL2, TMEM116, RASA1, UNC5B, TM7SF2, FUT8, ENG, ESRRG, RPS3, ADAM30, REXO2, GRIA1, NTS, HBA1, H6PD, ABCC8, ST3GAL1, BHLHE41, CHP1, SLC1A1, CAMTA1,
PRUNE1, PTPA, PRKRA, ZFX, MIR200C, CACNB2, WTAP, SCG3, AVPR1B, SYT5, DENND2D, KLHDC3, USP10, EED, KIF3C, PMM2, COL11A2, MACO1, KANK4, LIMS2, ERP27, NDUFAF4, XCR1, OSBPL10, GOLIM4,
MLF2, BET1, UBE2M, TRAM2, ATPAF1, MARCHF2, PRMT5, XPNPEP2, CETN2, NDUFA10, LRP10, MOB3B, MNAT1, CLSTN3, STYX, SH3BP4, MFSD1, SKIC8, PNLIPRP1, GRAMD2B, MPP1, CHRNA4, IL25, TBC1D25, NMRK2,
SYCP2, PABPC3, MIR663A, KRT73, POU6F1, TGM3, MTURN, MYRFL, WDR55, FN3KRP, PNMA8A, COG2, NOP10, HOXC13, GCNT2, GATD1, KLK13, TBC1D13, CACNA2D1, PLBD2, SLC24A5, MAP4K4, GK, BOLA2, VPS26B,
VEGFD, RARS2, TNPO3, BDKRB2, NAT8, PLAC1, NOAZFP, TEKT2, ELAPOR1, ZBTB8B, SYNE1, CH25H, ZGPAT, OGA, TJAP1, PSTK, TRARG1, NPSR1, SRP14, DRC4, TBL1XR1, KLK9, YDJC, ANKS3, UCKL1,
RTF1, MIGA2, ZCRB1, SMPD1, KIDINS220, HLA-B, PLA1A, HSD17B6, HPN, OTC, ANK3, H2BC21, NAB2, CACNA1G, ELOA, AAAS, GAS2L1, SERPINB6, SFRP5, SPG7, ZBTB1, PLS1, CENPQ, MTHFD2L, INTS7,
IFT122, CAND1, CA13, C1GALT1C1, YTHDC1, H2AC18, BLMH, ARFGAP1, SLC12A8, THOC2, CDK2AP1, LSM6, CHIC2, NAA50, PDHX, SLC22A23, HCFC1R1, SHOC2, SSR4, DOCK10, OTUB2, EME1, KLHL5, ICMT, ACBD4,
NRBP2, PNMT, MYCL, RNF141, GREM2, SLC38A10, DDX50, GNB4, GTF2A1, PXK, IRX1, HACD3, TMEM39A, ABCA3, GMPPA, CLCN7, RASSF3, SESTD1, LGI1, ACKR5, RPL39, SENP6, PRX, OSBPL8, PRMT3,
BPGM, SEPTIN6, SOX6, TLE2, PIK3AP1, CREB3L1, ATP5PB, CDC50A, RAB3C, PRRC2A, SLC22A7, HAL, NRP2, TG, TOP2B, TREX1, IFNA1, ADRB1, ACTN1, ERO1A, PIK3R3, HEY1, CALCA, KNG1, PPP1R1B,
PPFIA4, FERMT2, PREB, NUP62, DVL2, APLNR, MYBPH, IGF2BP2, EMCN, PCDH1, KCNMB4, RO60, NANOS1, SLC9A7, PHTF1, OSTC, CRTAP, SRD5A3, ADCY1, TMEM33, AMN, CDYL, MRPS12, DNA2, HDAC7,
ATP6V0A2, LAD1, ATXN10, ACAD11, SIAE, MANBA, LHX6, SH3GL3, CHD1, CDK19, TTL, RIPOR2, SART1, RAB13, BNIP1, IMMT, SLC25A12, CALCR, PHKA2, ARHGAP10, L3MBTL3, YPEL3, NIN, ARL6IP5, NIBAN1,
KLK1, ZDHHC14, IL19, NOX3, FAM222B, THOC7, ZNF672, CROCC, WFDC3, NAF1, RAPGEFL1, USP54, ADAM33, CCDC112, TSPAN11, CA5B, AUP1, CHRAC1, HEMGN, NR2E3, MIR335, SOX30, SNRNP27, CYB561A3, FHOD1,
NKIRAS2, CLEC4A, IGSF5, MEA1, LRCH4, KBTBD6, NT5C3A, SH3TC2, SH3BP1, NEURL3, EXOSC10, POLR3F, EMC2, NT5M, NUP42, MT1F, RGS3, PRDX5, METAP2, PDE4D, DCC, SLC17A8, BAP1, CKAP5, GALK2,
APPBP2, CHD1L, TERF2, CHD7, PARM1, PTPRU, HACD1, CLSTN1, STX1B, DUSP7, COBLL1, ADSL, GPR146, EHMT1, LYPD1, PLCL1, EMILIN1, MS4A7, PHF1, GLRX2, PEG10, CHN1, BAG5, USO1, NAE1,
PFAS, GALNT2, NFX1, PDE8A, SCIN, NMB, SH3RF1, PER2, SENP1, VRK1, UBE2V2, BATF, SNX9, ATE1, TRIM13, PLEK, CETN3, CDK5RAP2, SCARA3, KBTBD11, FEZ2, POLR2F, GNPDA1, TBC1D1, PAFAH2,
MUSTN1, BLCAP, MT4, SELENOK, NME6, DMPK, BRCC3, ABCB10, EIF4A2, ENTPD5, GBE1, RPL13, SORL1, ZBTB20
